# Plasma cell leukemia

Organism: Homo sapiens
Source: Enrichr library Rare Diseases GeneRIF Gene Lists
Set type: genes associated with a disease
Resource: https://www.ncbi.nlm.nih.gov/gene/about-generif

Genes (101):
TRPM2 AKT1 CXCL8 TNF CDK9 IL6 ITGB1 VEGFA ANXA2 P2RX7 CXCL12 HGF B2M MTHFR TIMP1 CD34 ELL2 KIT KRAS LIF CYBA MIR29A CCL3 TNFSF13 LEP
CD38 MET PTPN11 BCL2L11 ABL1 PRDM1 ZAP70 TCL1A HAVCR2 SDC1 VDR JAK2 ORAI1 MIR21 NCR3 TRPV5 IGF1 TRPV6 XBP1 UGT1A1 IKZF1 BRAF STAT3 IL10 FLVCR1
KLRK1 CDKN2A KCNH2 MMP9 CD27 IGH CD200 CD44 ABCB1 HSF1 LEPR NPM1 BSG IL6ST FLT3 CXCR4 SLCO1B1 AQP8 BCL2 SLC19A1 TNFSF10 PRNP MCL1 TGFB1 PICALM
NRAS ABCC4 CCND1 HLA-G MYC SERPINE1 SPP1 VAMP2 FAS XPO1 CYP3A5 NCAM1 ABCC2 PIK3CA NFKB1 KDR VWF DLG1 TP53 PTEN TNFSF13B SLC2A1 PRTN3 INPP5D STIM1
MIR155
